# elongin complex

Organism: Arabidopsis thaliana
Source: Gene Ontology annotations
Aspect: cellular component
Evidence codes: IBA biological aspect of ancestor; IEA electronic annotation

A transcription elongation factor complex that suppresses RNA polymerase II pausing, and may act by promoting proper alignment of the 3'-end of nascent transcripts with the polymerase catalytic site. Consists of a transcriptionally active Elongin A subunit (about 100 kDa) and two smaller Elongin B (about 18 kDa) and Elongin C (about 15 kDa) subunits.

Genes annotated directly (2):
- AT2G42780 (transcription elongation factor B polypeptide): part of, IEA
- AT5G59140 (BTB/POZ domain-containing protein): part of, IBA

Identifier: GO:0070449
Synonyms: elongin (SIII) complex; transcription elongation factor SIII complex; transcription factor B (SIII) complex
Parent terms: is a transcription elongation factor complex
